fructose-2,6-bisphosphate 2-phosphatase activity
Bos taurus, Gene Ontology annotations

Catalysis of the reaction: D-fructose 2,6-bisphosphate + H2O = D-fructose-6-phosphate + phosphate.

Identifier: GO:0004331
Parent terms: is a sugar-phosphatase activity
Aspect: molecular function
Evidence codes: IBA biological aspect of ancestor; IDA direct assay; IEA electronic annotation; ISS sequence or structural similarity

Genes annotated directly (4):
- TIGAR (TP53 induced glycolysis regulatory phosphatase): enables, IEA; ISS; IBA
- PFKFB1 (6-phosphofructo-2-kinase/fructose-2,6-biphosphatase 1): enables, IBA; IEA; ISS
- PFKFB2 (6-phosphofructo-2-kinase/fructose-2,6-biphosphatase 2): enables, IEA; ISS; IBA
- PFKFB3 (6-phosphofructo-2-kinase/fructose-2,6-biphosphatase 3): enables, IDA PMID:7733968; IEA; IBA
